Organism: Homo sapiens
Source: HumanCyc, ConsensusPathDB

Genes (3):
IPMK ITPK1 MINPP1

Pathway: D-myo-inositol (1,4,5,6)-tetrakisphosphate biosynthesis
